Disease: Breast Neoplasms, Male
Species: Homo sapiens
Database: DisGeNET, curated associations
UMLS: C0242788
Class: Neoplastic Process

Associated genes (4):
- CHEK2 (checkpoint kinase 2): score 0.31; CTD; 1 papers
- AR (androgen receptor): score 0.30; CTD; 2 papers
- RAD51B (RAD51 paralog B): score 0.30; CTD; 1 papers
- TOX3 (TOX high mobility group box family member 3): score 0.30; CTD; 1 papers
